neuronal ceroid lipofuscinosis 3
Drosophila melanogaster, Alliance of Genome Resources disease annotations

A neuronal ceroid lipofuscinosis that is characterized by juvenile-onset of progressive dementia, seizures, and progressive visual failure and an ultrastructural pattern of lipopigment with a 'fingerprint' profile and has material basis in homozygous or compound heterozygous mutation in the CLN3 gene on chromosome 16p11.

Identifier: DOID:0110731
Synonyms: Batten disease; Batten Spielmeyer Vogt disease; CLN3; CLN3-RELATED DISORDER; CLN3-related neuronal ceroid lipofuscinoses; CLN3-related neuronal ceroid lipofuscinosis
Parent terms: is a autosomal recessive disease; is a neuronal ceroid lipofuscinosis
Evidence codes: IEA electronic annotation

Associated genes (4):
- Ppt1 (Palmitoyl-protein thioesterase 1): implicated via orthology, IEA based on Ppt1 (Mmu)
- Sbds (SBDS ribosome maturation factor): implicated via orthology, IEA based on SDO1 (Sce)
- Cln3 (Cln3): implicated via orthology, IEA based on CLN3 (Hsa), Cln3 (Mmu), YHC3 (Sce), cln3 (Dre)
- ClC-c (Chloride channel-c): implicated via orthology, IEA based on Clcn3 (Mmu)
